Organism: Homo sapiens
Source: Probes & Drugs

Targets (13):
- SCN5A (sodium voltage-gated channel alpha subunit 5): cellular pActivity 6.32
- HRH1 (histamine receptor H1): biochemical pActivity 8.38
- SIGMAR1 (sigma receptor chaperone 1): cellular pActivity 9.1
- SLC6A4 (solute carrier family 6 member 4): biochemical pActivity 8.21
- KCNH2 (potassium voltage-gated channel subfamily H member 2): cellular pActivity 6.61
- ADRA2C (adrenoceptor alpha 2C): biochemical pActivity 8.62
- ADRA2A (adrenoceptor alpha 2A): biochemical pActivity 9.0
- OPRM1 (opioid receptor mu 1): biochemical pActivity 9.22
- ADRA1A (adrenoceptor alpha 1A): biochemical pActivity 8.0
- DRD4 (dopamine receptor D4): biochemical pActivity 8.96
- HRH3 (histamine receptor H3): biochemical pActivity 8.03
- ADRA2B (adrenoceptor alpha 2B): biochemical pActivity 8.15
- HRH2 (histamine receptor H2): biochemical pActivity 8.77

Compound: N-Desmethyl-loperamide
